microRNA: dre-miR-1
Species: Danio rerio
Database: miRecords validated targets

Validated targets (14):
- alg9 (ALG9 alpha-1,2-mannosyltransferase): PMID 19240126
- arpc4l (actin related protein 2/3 complex, subunit 4, like): PMID 19240126
- atp6v0d1 (ATPase H+ transporting V0 subunit d1): PMID 19240126
- atp6v1b2a (ATPase H+ transporting V1 subunit B2a): PMID 19240126
- ATP6V1E1: PMID 19240126
- cnn2 (calponin 2): PMID 19240126
- cnn3a (calponin 3, acidic a): PMID 19240126
- copz1 (coat protein complex I subunit zeta 1): PMID 19240126
- dpm1 (dolichyl-phosphate mannosyltransferase subunit 1, catalytic): PMID 19240126
- idh1 (isocitrate dehydrogenase (NADP(+)) 1): PMID 19240126
- pdlim1 (PDZ and LIM domain 1 (elfin)): PMID 19240126
- smarca5 (SNF2 related chromatin remodeling ATPase 5): PMID 19240126
- smarcd1 (SWI/SNF related BAF chromatin remodeling complex subunit D1): PMID 19240126
- tpm3 (tropomyosin 3): PMID 19240126
